# activated T cell proliferation

Organism: Homo sapiens
Source: miEAA, miRPathDB GO Biological process mature

microRNAs (4):
hsa-let-7a-2-3p hsa-let-7g-3p hsa-miR-148a-3p hsa-miR-153-3p
